Organism: Homo sapiens
Source: Harmonizome dataset DisGeNET Gene-Disease Associations
Set type: disease
Association: gene-disease associations curated from genetic association studies
Measurement: genetic association by data aggregation from genome-wide association and other genetic association studies

Genes (7):
- RFC1 (replication factor C subunit 1)
- CDH23 (cadherin related 23)
- PMP22 (peripheral myelin protein 22)
- CLIC5 (CLIC family member 5)
- CHAT (choline O-acetyltransferase)
- ESPN (espin)
- COCH (cochlin)

Set: Bilateral Vestibulopathy
Link: https://www.disgenet.org/browser/0/1/0/C4255193
